Organism: Homo sapiens
Source: Enrichr library DisGeNET
Set type: genes associated with a disease
Resource: https://www.disgenet.org

Genes (27):
- TREM1 (triggering receptor expressed on myeloid cells 1)
- CTSS (cathepsin S)
- NLRC4 (NLR family CARD domain containing 4)
- CSF3 (colony stimulating factor 3)
- LYZ (lysozyme)
- TMC6 (transmembrane channel like 6)
- IL1A (interleukin 1 alpha)
- PON2 (paraoxonase 2)
- IL17A (interleukin 17A)
- CFTR (CF transmembrane conductance regulator)
- DCTN4 (dynactin subunit 4)
- ABCC8 (ATP binding cassette subfamily C member 8)
- CASP1 (caspase 1)
- ABCC11 (ATP binding cassette subfamily C member 11)
- TLR5 (toll like receptor 5)
- HLA-G (major histocompatibility complex, class I, G)
- PPARG (peroxisome proliferator activated receptor gamma)
- SCT (secretin)
- SMPD1 (sphingomyelin phosphodiesterase 1)
- MMP13 (matrix metallopeptidase 13)
- S100A8 (S100 calcium binding protein A8)
- FABP5 (fatty acid binding protein 5)
- CXCL8 (C-X-C motif chemokine ligand 8)
- NLRP3 (NLR family pyrin domain containing 3)
- MMP12 (matrix metallopeptidase 12)
- SLC9A3 (solute carrier family 9 member A3)
- IL1B (interleukin 1 beta)

Set: Pseudomonas aeruginosa infection
